microRNA set: positive regulation of ureter smooth muscle cell differentiation (GO:2000063)
Species: Mus musculus
Database: miEAA, GO Annotations indirect mature

microRNAs (11):
mmu-miR-126a-5p mmu-miR-17-5p mmu-miR-1912-3p mmu-miR-210-3p mmu-miR-344d-3p mmu-miR-344e-3p mmu-miR-410-3p mmu-miR-425-5p mmu-miR-669a-3-3p mmu-miR-669a-3p mmu-miR-669o-3p
